microRNA set: trans-1,2-dihydrobenzene-1,2-diol dehydrogenase activity (GO:0047115)
Species: Homo sapiens
Database: miEAA, GO Annotations indirect mature

microRNAs (1):
- hsa-miR-193b-3p
